# Polycystic Kidney Disease

Organism: Homo sapiens
Source: Enrichr library GeDiPNet 2023
Set type: genes associated with a disease
Resource: http://gedipnet.bicnirrh.res.in/

Genes (71):
ALG9, ANKS6, ANO5, AQP1, ARVCF, BBS1, BBS10, BICC1, BRD4, CC2D2A, CDC73, CEP290, CFTR, COMT, CPT2, DNAJB11, DYNC2H1, DZIP1L, EGFR, ESCO2, ETFA, ETFB, ETFDH, EXOC3L2, EYA1,
GANAB, GATA3, GLIS3, GP1BB, HDAC8, HIRA, IFT43, IFT88, JMJD1C, KIAA0586, MARK4, MIR1225, MKKS, MKS1, MYC, NEK1, NPHP3, NPHP3-ACAD11, OFD1, PEX12, PEX5, PKD1, PKD2, PKHD1, PMM2,
PPARG, PRKCSH, RREB1, SEC24C, SEC63, SIX1, SKIC2, SKIC3, SLC4A2, SRC, TBX1, TMEM107, TMEM138, TMEM231, TRIP11, TXNDC15, UFD1, VHL, WDR35, ZDHHC24, ZNF423
